# ERVFRD-1

Organism: Homo sapiens
Source: miEAA, NPInter mature

microRNAs (2):
- hsa-miR-16-1-3p
- hsa-miR-10b-3p
